Organism: Caenorhabditis elegans
Source: WormEnrichr library GO Cellular Component AutoRIF Predicted zscore
Set type: genes predicted for the term from their co-expression with genes already linked to it

Genes (200):
him-17, meg-2, cpna-3, dut-1, mex-6, zen-4, tdpt-1, W06B4.1, D2030.8, tim-1, sep-1, mes-4, drsh-1, rsa-2, hrde-1, R09A8.2, efl-1, K12D12.5, gpd-1, usp-46, pos-1, drp-1, npp-10, athp-2, clk-2,
Y54G2A.12, inx-22, T22D1.5, mex-1, spn-4, pig-1, marc-3, Y14H12B.2, C50F2.2, memi-1, set-24, T24D1.2, snpc-4, orc-1, nemp-1, F55A12.5, cdt-2, mei-1, glh-3, Y24F12A.1, mcm-10, T13F2.6, zyg-12, memi-2, mcm-3,
T07C4.3, hcp-2, F57C9.4, H04D03.2, glp-1, deps-1, fbxa-206, eri-1, sqv-5, gla-3, puf-6, ulp-2, mre-11, D1044.6, rcor-1, ergo-1, F52B5.2, xnd-1, pold-1, smc-6, hcp-4, C08F8.3, mip-2, rga-3, klc-1,
F46B6.5, tbp-1, dgtr-1, har-2, ima-1, R119.1, R06C7.2, F48A11.4, sin-3, C50B6.3, smc-5, msh-6, dna-2, mut-7, F14H3.5, npp-14, ced-3, gon-14, ani-1, F26G1.1, spd-2, hrpk-2, snpc-1.2, isw-1, cpb-3,
mex-5, him-1, rad-54.L, ythc-2, F07H5.10, oops-1, duo-3, K09E3.7, W03C9.2, ztf-8, pgap-1, gldr-2, scc-1, hat-1, lex-1, F14D7.2, ifet-1, icp-1, fsn-1, ints-7, nop-1, sumv-1, puf-5, gld-3, mcm-2,
mcm-7, klp-19, gon-4, rad-51, ntl-2.2, C16C8.12, nasp-2, pole-1, cfp-1, T05F1.2, hira-1, dscc-1, samp-1, wago-1, meg-4, hpo-40, Y43E12A.3, hcp-1, mip-1, ctf-4, tbcd-1, wee-1.3, lin-54, ubr-5, picc-1,
meg-1, pash-1, tbc-2, nos-1, athp-1, citk-2, cbd-1, zwl-1, act-2, F40F8.11, mbtr-1, zyg-11, cdc-25.1, F41G3.6, mig-5, nmy-2, lotr-1, hsr-9, fem-3, sun-1, memi-3, zif-1, gsox-1, F26A1.1, plk-1,
nefr-1, ari-1.4, rmh-1, F23D12.2, usip-1, ints-2, orc-4, cyk-4, egg-3, cyb-2.2, puf-11, brf-1, inx-14, sup-17, wdr-5.3, C49F5.6, rif-1.1, C50E3.5, H31G24.3, daf-18, wapl-1, exo-1, trcs-2, dnsn-1, syp-5

Gene list: condensed chromosome (GO:0000793)
